RPL13A (Homo sapiens): relations recorded in MSigDB transcription factor motif sets

RPL13A has its expression controlled by ARNT; E4F1; GATA1; MAX; MYC; MYCN; PAX2.